Organism: Drosophila melanogaster
Source: Gene Ontology annotations
Aspect: molecular function
Evidence codes: IEA electronic annotation

Genes annotated directly (1):
- Srr (Serine racemase): enables, IEA

GO term: ammonia-lyase activity
Catalysis of the release of ammonia by the cleavage of a carbon-nitrogen bond or the reverse reaction with ammonia as a substrate.
Identifier: GO:0016841
Parent terms: is a carbon-nitrogen lyase activity
Child terms with annotated genes: L-serine ammonia-lyase activity (1); threonine deaminase activity (1); D-serine ammonia-lyase activity (1)
